response to arsenic-containing substance (GO:0046685)
Homo sapiens, miEAA, GO Annotations indirect mature

microRNAs (65):
- hsa-miR-633
- hsa-miR-32-5p
- hsa-miR-4675
- hsa-miR-762
- hsa-miR-4492
- hsa-miR-1255b-5p
- hsa-miR-363-3p
- hsa-miR-19a-3p
- hsa-miR-3620-5p
- hsa-miR-367-3p
- hsa-miR-4700-3p
- hsa-miR-512-3p
- hsa-miR-137-3p
- hsa-miR-4322
- hsa-miR-4741
- hsa-miR-4325
- hsa-miR-302c-3p
- hsa-miR-6759-5p
- hsa-miR-1914-5p
- hsa-miR-218-5p
- hsa-miR-221-3p
- hsa-miR-6829-5p
- hsa-miR-548n
- hsa-miR-18a-5p
- hsa-miR-6857-3p
- hsa-miR-197-3p
- hsa-miR-624-3p
- hsa-miR-92b-3p
- hsa-miR-5001-5p
- hsa-miR-520f-3p
- hsa-miR-6796-5p
- hsa-miR-548v
- hsa-miR-25-3p
- hsa-miR-6882-5p
- hsa-miR-93-3p
- hsa-miR-196a-5p
- hsa-miR-3682-3p
- hsa-miR-196b-5p
- hsa-miR-581
- hsa-miR-151a-3p
- hsa-miR-7703
- hsa-miR-4296
- hsa-miR-222-3p
- hsa-miR-4473
- hsa-miR-3169
- hsa-miR-187-5p
- hsa-miR-18b-5p
- hsa-miR-6762-3p
- hsa-miR-769-3p
- hsa-miR-1587
- hsa-miR-92a-3p
- hsa-miR-1197
- hsa-miR-1255a
- hsa-miR-376b-3p
- hsa-miR-6744-5p
- hsa-miR-4740-5p
- hsa-miR-30c-1-3p
- hsa-miR-4656
- hsa-miR-361-5p
- hsa-miR-4498
- hsa-miR-1246
- hsa-miR-4265
- hsa-miR-24-3p
- hsa-let-7e-5p
- hsa-miR-376a-3p
